GO term: response to food
Species: Sus scrofa
Database: Gene Ontology annotations
Description: Any process that results in a change in state or activity of a cell or an organism (in terms of movement, secretion, enzyme production, gene expression, etc.) as a result of a food stimulus; food is anything which, when taken into the body, serves to nourish or build up the tissues or to supply body heat.
Identifier: GO:0032094
Parent terms: is a response to nutrient levels; is a response to chemical
Child terms with annotated genes: cellular response to food (1)
Aspect: biological process
Evidence codes: IBA biological aspect of ancestor; ISS sequence or structural similarity

Genes annotated directly (2):
- GAST (gastrin): involved in, IBA
- OXT (oxytocin/neurophysin I prepropeptide): involved in, ISS

Further genes annotated to more specific terms (1):
TRPA1
